Organism: Gallus gallus
Source: Gene Ontology annotations
Aspect: molecular function
Evidence codes: IBA biological aspect of ancestor

Genes annotated directly (1):
- NUDT4 (nudix hydrolase 4): enables, IBA

GO term: inositol-5-diphosphate-1,2,3,4,6-pentakisphosphate diphosphatase activity
Catalysis of the reaction: 5-diphospho-1D-myo-inositol 1,2,3,4,6-pentakisphosphate + H2O = 1D-myo-inositol 1,2,3,4,5,6-hexakisphosphate + phosphate + H+.
Identifier: GO:0052845
Parent terms: is a inositol diphosphate pentakisphosphate diphosphatase activity
